GTEx Liver 20-29 vs 70-79
Homo sapiens, Harmonizome dataset GTEx Tissue-Specific Aging Signatures

aging signature described by "GTEx [Tissue] [Background Age] vs [Sample Age]" (Genotype Tissue Expression)

Set type: tissue sample
Association: gene-tissue sample associations by differential expression of gene across tissue samples
Measurement: gene expression by RNA-seq

Increased expression (250):
MAB21L4 NAPEPLD ANXA13 SNORD3A TM7SF3 OLMALINC HEPACAM GPAM EFHD1 GAS6-AS1 SLC3A1 LRCOL1 OLFM2 ZIC4 TMPO CLTRN XRCC6P1 SERPINA4 DIO1 MEGF9 CPEB3 TSKU TAT-AS1 SORD EPB41L5
SLC17A1 DDB2 PPM1B HPGD RDH12 KLF3 MOGAT3 KCNJ8 PCTP SECISBP2L SULF2 MBL2 TENM2 ABCB11 RMND5A FOXN3-AS1 GNE TRIB1 AOC4P SETD7 WNK3 LGALSL ACOT6 MTCYBP21 SHLD2P3
ZYG11B LINC01485 TMEM220 FBXL4 MME DBT MAST1 FRRS1 ARHGEF26 SREBF1 BHMT2 AZGP1P2 SLC39A11 EVI5 HS1BP3-IT1 LINC01714 SLC26A1 SC5D LINC01124 MAGOH2P PKHD1 AGL CHST9 NR6A1 KLHDC7A
CLDN16 RETREG1 BMAL1 COBL PXMP4 TNNI1 FOXA2 REPS2 GLUD1 UBXN2B HOMER2 TMEM105 PCYOX1 SLC15A1 STYX TSPAN8 MROH2A CDK14 SLC20A2 SOWAHB GCK SAMD5 BAIAP2 SHROOM2 IYD
LRRC58 ZNF281 NNT ARSF KLHDC10 SCD SLC25A18 GRHPR ADRA1D IPO5P1 PKLR ALDH1B1 ZNF684 RAP2C LINC02037 STRADB MMACHC ZNF726 MANEAL SLC22A25 RITA1 CERS4 SLC22A1 CCNG1 RBL2
NAT8 SERTAD2 FBXO2 PI4K2B RNF128 MGC27382 LINC02028 MPDZ ZNF254 ABCC9 EPB41L4B PTGR2 TRABD2B CHN2 MYOM2 LRRC28 APOC1P1 ABCA6 ZBED3 SLC44A5 NPW ANGEL1 DHTKD1 USF3 CHPT1
TUBBP5 IRS1 ZKSCAN1 PDE3B ASTN2 MTM1 USP30 ZIC1 SMARCD2 NNT-AS1 MTMR10 EI24 PAH CFAP70 PRXL2A ZC3H12B FGFR2 SEC61A2 ZBTB5 ETNK2 BACE1 LINC01018 PDE4DIP SLC17A3 IRF2BP2
BANF1P2 CCT8P1 RAB33B FAXDC2 SIAH2 RND2 PRKAB2 ZNF682 FMO5 ANXA8 PIK3R1 FGD4 LINC01558 NUBPL LAD1 TLCD4 LRRC3 TAB3 MPPED1 SLC25A10 CIT CLCN5 SMIM14 CAMKK2 OVGP1
CDC50B BHMT CLMN DNASE2 TMEM192 SEPSECS SELENOP NADK2-AS1 SORBS2 PPP1R3B IVD MPHOSPH9 HCFC2 LINC00870 MOGAT1 CBFA2T3 NUDT16L2P USP6NL LINC02197 GANC NCMAP SESN1 SCGN SLC10A5 NHLRC3
NR3C2 BMI1 RTN4 AASS FN3K LRP11 DPYD ASB13 TKFC RGPD1 MYLK CDC14B IQCH-AS1 PANK1 ORAI3 RAPH1 ELOVL6 CCDC152 AMOT PLEKHA5 CLDN23 DLG2 ENPP1 GGT1 THSD4

Decreased expression (250):
RELT, FERMT3, NAGK, STK10, FSCN1, SLC38A5, COTL1, ETV6, CSF2RB, LILRB2, OLFM4, HCK, LAIR1, SEMA6B, PITX3, PTPRE, PTTG1, LILRB1, DOK3, FCHO1, UCP2, PCDH17, C2CD4B, PLEKHO2, BCL6B,
FCER1G, PELI1, S100A8, RFLNB, ABCC1, TCIRG1, DGKZ, RHOJ, SIGLEC5, KCNJ10, RASIP1, FCN1, SLC20A1, MTHFD2, S100A9, ARHGAP23, MPO, ESAM, GYPC, UBASH3B, TFPI2, SOX17, NBL1, BTG3, DLGAP1-AS2,
PLA2G7, SOCS1, SLA, RUBCNL, SPI1, FAM43A, CDC7, BATF3, HAVCR2, LGALS9, EGFL7, CD93, NETO2, PDE4B, COL4A2, BLVRA, CFAP90, F13A1, CYTOR, GMIP, PKM, LIMK2, MSN, EFNB2, A4GALT,
ORAI2, COL4A1, IRF4, NCKAP1L, CD44, CXCL16, RABEP2, CCND3, CREB3L3, GCA, VLDLR, METRNL, FGR, SNAPC1, DOCK8, KIF21B, ZMYND15, CYP21A1P, ARHGEF2, MCAM, TMEM132A, PORCN, EAF2, SH2D3C, LHFPL2,
TEAD4, SLC7A6, PLXNA1, JAK3, LRRC25, ADGRG3, HMOX1, RNF175, HLA-E, ACVRL1, TLE3, RELB, GNA15, NOS3, MFNG, ZNF469, CYBA, EMP3, TMSB10, PLEKHO1, CCN4, SLC6A9, PPP1R18, ECSCR, NFKB2,
SLC43A2, CPVL, HK1, TBCB, IQGAP1, SLC75A1, FABP5, MED10, CYTH4, HIF1A, MAP7D1, CDH5, MPEG1, MLKL, BASP1, WFS1, TSPYL2, PNMA1, YBX3, ELF4, NELL1, TULP3, FXYD5, BLM, LILRP2,
NLRP3, DUSP5, CD300LF, DDX39A, DCHS1, FAM110D, RAB3IL1, TNFAIP3, BATF, IMPDH1, RPP25, MMP9, H2BC11, EMILIN2, MICAL1, PTPN2, MARCKSL1, GRAMD1A, H2AZ1, ITGB2, EPB41L3, IFI16, TNFAIP8, C1QC, PALM,
ADM, SELPLG, LPCAT1, PTP4A3, ITPR1, GPR108, SAMSN1, DUS3L, ADGRL4, SMOX, SH3RF3, FAAH2, RGS19, IRF7, CASP4, SYK, TBC1D30, TLCD3A, TIMD4, SAMD14, C1QA, ARPC2, RUNX1, HK3, ARHGAP22,
MYO1G, PRMT2, BIRC3, LGMN, SLC15A3, TRIM47, ARHGAP39, AFAP1L1, CLEC7A, CYBB, MAPK4, RALB, DRAM1, IL33, PFKP, ZFP92, ASNS, ADAMTS9-AS1, DHRS9, APLN, TUBB6, CKS2, CCR1, CHST2, SNRPA,
SECTM1, TP53BP1, E2F2, TP53I11, NARF, ADGRE1, FOSL1, SIGLEC9, DBNDD2, LCN2, PXDN, IL18BP, GJA1, ADA, MILR1, ATP2A3, ZDHHC2, TDRD9, MAP1S, ZNF165, PCBP3, LYN, ADGRE2, PGM2L1, NLGN2
